Organism: Mus musculus
Source: Mouse Genome Informatics, Mammalian Phenotype annotations of single-gene genotypes

Genes whose perturbation gives this phenotype (2):
- Xirp2 (xin actin-binding repeat containing 2): Xirp2<tm1Jl>/Xirp2<tm1Jl> PMID:29306897
- Nkx2-5 (NK2 homeobox 5): Nkx2-5<tm1.1Hkas>/Nkx2-5<+> PMID:26226998

Phenotype: decreased acetylcholinesterase activity
decreased rate of the catalysis of the reaction: acetylcholine + H2O = choline + acetate
Identifier: MP:0012624
Synonyms: decreased acetyl.beta-methylcholinesterase activity; decreased acetylcholine acetylhydrolase activity; decreased acetylcholine hydrolase activity; decreased acetylthiocholinesterase activity; decreased choline esterase I activity; decreased true cholinesterase activity
Parent terms: is a abnormal acetylcholinesterase activity; is a decreased cholinesterase activity
